vaginitis
Rattus norvegicus, Rat Genome Database disease ontology annotations

A vaginal disease that is characterized by inflammation of the vagina.

Identifier: DOID:2170
Synonyms: Vaginitides
Parent terms: is a vaginal disease
Child terms with annotated genes: vulvovaginitis (3); bacterial vaginosis (1)
Evidence codes: ISO sequence orthology

Genes annotated directly (1):
- Nfasc (neurofascin): ISO from ClinVar

Further genes annotated to more specific terms (3):
- Ltf (lactotransferrin)
- Ido1 (indoleamine 2,3-dioxygenase 1)
- Mbl2 (mannose binding lectin 2)
